# developmental and epileptic encephalopathy 18

Organism: Homo sapiens
Source: Rat Genome Database disease ontology annotations
Evidence codes: IAGP association of genotype and phenotype

A developmental and epileptic encephalopathy characterized by absence of developmental milestones, dysmorphic facial features, refractory seizures, and thick corpus callosum and persistent cavum septum pellucidum on brain imaging and that has material basis in homozygous or compound heterozygous mutation in the SZT2 gene on chromosome 1p34.

Genes annotated directly (3):
- EP300 (EP300 lysine acetyltransferase): IAGP from ClinVar PMID:28492532
- SZT2 (SZT2 subunit of KICSTOR complex): IAGP from ClinVar; IAGP from OMIM; IAGP from ClinVar PMID:16199547; 5 more
- TERT (telomerase reverse transcriptase): IAGP from ClinVar PMID:17296728

Identifier: DOID:0080413
Synonyms: DEE18; early infantile epileptic encephalopathy 18; EIEE18; SZT2-RELATED CONDITION; SZT2-RELATED DISORDERS
Parent terms: is a early infantile epileptic encephalopathy; is a autosomal recessive disease; is a developmental and epileptic encephalopathy
